Organism: Xenopus laevis
Source: Alliance of Genome Resources disease annotations
Evidence codes: IEA electronic annotation

Associated genes (15):
- csf3.L (colony stimulating factor 3 L homeolog): implicated via orthology, IEA based on CSF3 (Hsa)
- csf3.S (colony stimulating factor 3 S homeolog): implicated via orthology, IEA based on CSF3 (Hsa)
- foxp1.L (forkhead box P1 L homeolog): implicated via orthology, IEA based on FOXP1 (Hsa)
- foxp1.S (forkhead box P1 S homeolog): implicated via orthology, IEA based on FOXP1 (Hsa)
- gstp1.L (glutathione S-transferase pi 1 L homeolog): implicated via orthology, IEA based on GSTP1 (Hsa)
- il6.L (interleukin 6 L homeolog): marker via orthology, IEA based on IL6 (Hsa)
- il6.S (interleukin 6 S homeolog): marker via orthology, IEA based on IL6 (Hsa)
- nppa.L (natriuretic peptide A L homeolog): implicated via orthology, IEA based on NPPA (Hsa)
- nppa.S (natriuretic peptide A S homeolog): implicated via orthology, IEA based on NPPA (Hsa)
- plat.L (plasminogen activator, tissue L homeolog): implicated via orthology, IEA based on PLAT (Hsa)
- serpinf1.L (serpin peptidase inhibitor, clade F (alpha-2 antiplasmin, pigment epithelium derived factor), member 1 L homeolog): marker via orthology, IEA based on SERPINF1 (Hsa)
- tlr2.L (toll like receptor 2 L homeolog): implicated via orthology, IEA based on TLR2 (Hsa)
- tlr2.S (toll like receptor 2 S homeolog): implicated via orthology, IEA based on TLR2 (Hsa)
- tnf.L (tumor necrosis factor L homeolog): marker via orthology, IEA based on TNF (Hsa)
- tnf.S (tumor necrosis factor S homeolog): marker via orthology, IEA based on TNF (Hsa)

Disease: peritonitis
A gastrointestinal system disease that involves inflammation of the peritoneum resulting from perforation of the gastrointestinal tract, which produces immediate chemical inflammation followed shortly by infection from intestinal organisms. Peritonitis can also result from appendicitis, diverticulitis, strangulating intestinal obstruction, pancreatitis, pelvic inflammatory disease, mesenteric ischemia, intraperitoneal blood, barium, or peritoneo-systemic shunts, drains, and dialysis catheters in the peritoneal cavity. The symptoms include abdominal pain and tenderness, fever, fluid in the abdomen, nausea, vomiting and low urine output.
Identifier: DOID:8283
Synonyms: acute generalized peritonitis; primary bacterial peritonitis; primary peritonitis; Retractile mesenteritis; sclerosing mesenteritis; secondary peritonitis
Parent terms: is a Intraabdominal Infections; is a Peritoneal Diseases
